# ZNF404 (zinc finger protein 404)

Organism: Homo sapiens
Source: ChEA3 tissue library, circulatory
Content: genes co-expressed with the factor in samples of this tissue

Co-expressed genes (300):
DORIP1, GORAB, TSC22D1, LNP1, MCEE, CCL7, BHLHE41, MSC, ZNF846, HSPA1L, CATSPERT, NR3C1, SNX24, RP11-3B12.4, AGA, CSTA, ADPRM, SUGCT, CCL2, FYRD1, NFYB, ARFGAP3, NRBF2, ISCU, ATP6AP2,
UMAD1, ENPP7P4, TAX1BP1, CFAP300, HEPH, TRMT11, CHMP2B, PIERCE2, SLC28A3, FAP, SLC39A6, ANKRA2, CREG1, TMEM178A, AZI2, HDDC2, IL6, UST, ZNF226, DNAI3, SLC35B3, C22orf46P, CCL26, AMPD3, PTS,
JRKL, TMEM59, ARHGEF25, DIPK1A, ARL1, DRAM1, LMO4, PPFIBP2, EAPP, SEC61G, DNAJC1, REXO2, IFT20, STAMBP, TSLP, RIDA, NKIRAS1, HS3ST2, ATP2C1, SIT1, GPNMB, PIGV, GLT8D2, LIMA1, COMMD3,
ZKSCAN8P1, ZBED11, ARRDC4, NPTN, DYRK3, BAMBI, DYNLT3, CD1D, MAP9, NHS, FAS, MAP6, KARS1P2, JKAMP, ERLEC1, LRRC17, DAO, RAB23, SH3BGRL, RP11-807C20.2, LAMTOR3, GRAMD2B, BPI, ZNF763, TIMM8AP1,
IFT57, P4HA1, CD200, NUCB2, IL7, LPAR1, PTPRO, DEPDC7, DSTN, ALDH1L2, DPP4, NFKBIZ, HERPUD1, DDR2, SHOX2, EDIL3, TNFAIP6, RHOQP3, HSD11B1, SGCE, TRIQK, LGALS3BP, PID1, ECRG4, MTND6P9,
GLRX, LARP6, MAP4K3, PRR16, CA12, RAB9A, PPFIA2, SUPT3H, SIGLEC18P, FAM162A, HAPLN4, SLC66A3, LGALS3, EMC2, PNPLA8, USP32P3, SCFD1, UNC50, RP11-3J10.7, WASHC3, GLIPR1, PIM1, NCOA7, SYNC, LILRA4,
BBOF1, COL1A2, ANKRD49, ZNF596, LMOD1, SLC22A1, ZNF90P2, COL16A1, MRPS10P1, GOLGA5, RP3-468K18.5, DEPTOR, TPBG, NBPF14, RTL3, RP11-404F10.6, PDGFC, ATP6V1D, HSPB2, RP11-252I14.1, CCDC80, UGP2, PAGE5, BP-21264C1.1, SFRP4,
IFTAP, VCAM1, TRPA1, FZD7, URI1, DNAJC25-GNG10, SCG5, PLAC9, IL4, RP11-266K4.1, FAM3C, PRKG1, PRKD1, RP11-611L7.2, RAB10, PPP1R3C, INHA, FCAMR, NFYAP1, F3, RAB33A, HMGB1P31, POMP, TRBV9, SIPA1L1,
SPINK1, CTD-2218K11.3, PPCS, BTBD8, SLN, LACTB, DARS1, CCDC110, CPXM2, ZNF880, DDX59, CLDN12, CTBS, ADAM30, B4GALT4, TIGD6, PPP3CC, BDNF, ITM2B, TMEM117, SNRPGP20, ZNF415, AC016577.1, CALU, PIGP,
CAMP, EPDR1, RP11-397J20.1, TRGJ1, TRGJ2, RSL24D1, TBXT, FKBP9, GSDME, ITGBL1, POLE4, RP11-278L15.3, TVP23B, MTCO1P4, HEATR9, NPY4R2, CLIC4P1, RECK, TEX12, CTB-55P19.1, WTAP, TIMMDC1, BDH2, TRAV23DV6, CALD1,
CSF2, RP3-468K18.7, MTND6P18, NIPA1, MFSD6L, RP11-1084A12.1, SPIN3, RPL21P32, GRP, COPZ2, TBC1D23, KRT18P46, RP11-65B23.3, GEM, CCDC136, CFH, BHLHE22, RPEP5, GOPC, NPR3, RP11-505O17.1, RWDD2A, PTTG2, RP11-452D12.1, SPTLC1P2,
DACT1, UBASH3A, CMA1, TMEM254, AC131056.6, SIGLEC12, CXCL6, SMIM10, BAG2, SERTAD2, TRBV6-2, MTCO2P4, ZMAT4, MMP7, ANTXR1, SEMA3C, OR7A1P, PHYH, HIVEP2, KRTAP4-2, RP11-64C12.7, MFAP5, RP11-12K11.1, COMMD8, SLC11A2
